Organism: Aspergillus nidulans FGSC A4
Source: Gene Ontology annotations
Aspect: cellular component
Evidence codes: IEA electronic annotation

Genes annotated directly (1):
- trpE: part of, IEA

GO term: anthranilate synthase complex
A heterotetrameric enzyme complex made up of two components I and two components II. Catalyzes the formation of anthranilate, pyruvate and L-glutamate from chorismate and L-glutamine.
Identifier: GO:0005950
Parent terms: is a catalytic complex; part of cytoplasm
